microtubule anchoring at centrosome (GO:0034454)
Mus musculus, miEAA, GO Annotations indirect mature

microRNAs (20):
- mmu-miR-329-3p
- mmu-miR-339-5p
- mmu-miR-292a-5p
- mmu-miR-290a-5p
- mmu-miR-223-3p
- mmu-miR-504-5p
- mmu-miR-181a-5p
- mmu-miR-466o-3p
- mmu-miR-3090-3p
- mmu-miR-10b-5p
- mmu-miR-466m-3p
- mmu-miR-1955-5p
- mmu-miR-362-3p
- mmu-miR-377-3p
- mmu-miR-3067-5p
- mmu-miR-466f-3p
- mmu-miR-7b-5p
- mmu-miR-342-3p
- mmu-miR-466i-3p
- mmu-miR-10a-5p
